Organism: Drosophila melanogaster
Source: Alliance of Genome Resources curated wild-type expression

Genes expressed here (8):
- Bdbt (Bride of doubletime): (adult stage, immunohistochemistry) PMID:24210908
- Bsg (Basigin): (adult stage, in situ reporter) PMID:17729283
- dve (defective proventriculus): (pharate adult stage P12(ii), immunohistochemistry) PMID:21663797; (pharate adult stage P12(i), immunohistochemistry) PMID:21663797; 11 more
- jeb (jelly belly): (prepupal stage P3, immunohistochemistry) PMID:17350579; (pharate adult stage P8, immunohistochemistry) PMID:17350579; 29 more
- ktub (king tubby): (adult stage, immunohistochemistry) PMID:23228091
- ninaE (neither inactivation nor afterpotential E): (pharate adult stage P9, in situ reporter) PMID:19717208; (pharate adult stage P12, in situ reporter) PMID:19717208; 21 more
- Synj (Synaptojanin): (adult stage, immunohistochemistry) PMID:14622578
- ttk (tramtrack): (pupal stage P7, immunohistochemistry) PMID:23345225; (pharate adult stage P8, immunohistochemistry) PMID:23345225

Further genes annotated to more specific terms (50):
aos, Appl, Arr2, B-H1, B-H2, Bgb, bif, boss, brp, cdi, Cds, chp, Cpn, crb, crp, Csp, dac, Delta, dlg1, E(spl)mdelta-HLH, elav, Eps-15, fra, gogo, hbs,
Khc, lz, Pect, PlexA, psq, Rala, Rh2, Rh3, Rh4, rho, ro, rtp, S, salm, sdk, sev, sina, so, Spred, stan, svp, Syn, t, Trl, trn

Structure: outer photoreceptor cell
An eye photoreceptor cell whose rhabdomere is part of the outer trapezoid of rhabdomeres of each ommatidium. There are six of these per ommatidium. Each has a single axon that projects along a single lamina optic cartridge within which it makes extensive synaptic connections before terminating in the proximal lamina. It is strongly presynaptic to lamina monopolar neurons L1 and L2 and the lamina intrinsic (amacrine) neuron (Rivera-Alba et al., 2011).
Identifier: FBbt:00006007
Synonyms: photoreceptor cell R1-6
Parent terms: is a eye photoreceptor cell
Child terms with annotated genes: photoreceptor cell R1 (41); photoreceptor cell R2 (23); photoreceptor cell R3 (29); photoreceptor cell R4 (29); photoreceptor cell R5 (23); photoreceptor cell R6 (32)
